# hsa-miR-3180-3p

Organism: Homo sapiens
Source: Harmonizome dataset TargetScan Predicted Conserved microRNA Targets
Set type: microRNA
Association: target gene-microRNA associations predicted using conserved miRNA seed sequences
Measurement: association by computational motif search

Genes (46):
- PPFIA3 (PPFI scaffold protein A3)
- SLC39A7 (solute carrier family 39 member 7)
- FXYD7 (FXYD domain containing ion transport regulator 7)
- PAX2 (paired box 2)
- GRIN1 (glutamate ionotropic receptor NMDA type subunit 1)
- KRTAP4-4 (keratin associated protein 4-4)
- BBC3 (BCL2 binding component 3)
- SYNGAP1 (synaptic Ras GTPase activating protein 1)
- ALX4 (ALX homeobox 4)
- AGAP2 (ArfGAP with GTPase domain, ankyrin repeat and PH domain 2)
- AK1 (adenylate kinase 1)
- CDK5R2 (cyclin dependent kinase 5 regulatory subunit 2)
- POLR2F (RNA polymerase II, I and III subunit F)
- PIK3R2 (phosphoinositide-3-kinase regulatory subunit 2)
- TLX3 (T cell leukemia homeobox 3)
- ZNF827 (zinc finger protein 827)
- HOXC10 (homeobox C10)
- SCRT1 (scratch family transcriptional repressor 1)
- NBEAL2 (neurobeachin like 2)
- ISOC2 (isochorismatase domain containing 2)
- ZNF385A (zinc finger protein 385A)
- NCOR2 (nuclear receptor corepressor 2)
- CYP4F22 (cytochrome P450 family 4 subfamily F member 22)
- LINC01465 (long independently transcribed non-coding RNA 1465)
- CADM3 (cell adhesion molecule 3)
- CCDC97 (coiled-coil domain containing 97)
- NFIX (nuclear factor I X)
- MICOS10 (mitochondrial contact site and cristae organizing system subunit 10)
- NXPE3 (neurexophilin and PC-esterase domain family member 3)
- THTPA (thiamine triphosphatase)
- SOX3 (SRY-box transcription factor 3)
- NRGN (neurogranin)
- SBF1 (SET binding factor 1)
- KLLN (killin, p53 regulated DNA replication inhibitor)
- TGFB1 (transforming growth factor beta 1)
- CARM1 (coactivator associated arginine methyltransferase 1)
- IER5L (immediate early response 5 like)
- MARVELD1 (MARVEL domain containing 1)
- SDF4 (stromal cell derived factor 4)
- SOX12 (SRY-box transcription factor 12)
- AAK1 (AP2 associated kinase 1)
- ZIC1 (Zic family zinc finger 1)
- C10orf55 (chromosome 10 putative open reading frame 55)
- NEUROD2 (neuronal differentiation 2)
- ZBTB7B (zinc finger and BTB domain containing 7B)
- TRAF3 (TNF receptor associated factor 3)

Link: http://www.targetscan.org/cgi-bin/targetscan/vert_70/targetscan.cgi?mirg=hsa-miR-3180-3p
